Set: ventrolateral periolivary nucleus
Species: Mus musculus (genes given as human orthologs)
Database: Harmonizome dataset Allen Brain Atlas Adult Mouse Brain Tissue Gene Expression Profiles
Set type: tissue
Association: gene-tissue associations by differential expression of gene across tissues
Measurement: gene expression by in situ hybridization

High expression (1390):
PTCD2, MRPL16, PSMG1, NECTIN4, HSPB2, PPFIA1, RTP1, MTA3, ORC5, NCK1, GPT, MTRES1, RPS6KB1, MPND, GSTM4, EEFSEC, SMIM8, NME6, ARFGEF1, EIF2B4, TMEM242, SRSF10, PPL, PUS7L, MTAP,
SKA2, NCAPH2, POMT1, MAP7, PFDN1, NR1I3, CCDC77, LAP3, LAMTOR4, PFN3, TPD52L3, HABP4, SLC45A3, PGLYRP2, GLO1, HSD3B2, MYO10, PPP2R2B, PELI3, SI, SLC9A7, SLC9A8, MYOF, BFAR, NUTF2,
PDGFD, HIP1, ARHGAP35, MRPL12, CCDC70, PEX6, ZFAND5, BCL7B, NFASC, REEP4, LGALS1, CTSB, PLAU, MT-ND3, GNPAT, APOBEC2, TEFM, ITGA3, CIMAP1A, EP400, RARS1, EML4, GHITM, PCDHGB5, TRIM68,
RND3, PAFAH1B1, PWWP3B, ADAT2, CHPF2, MIEN1, RFTN2, SPATA16, HMOX2, GARIN2, QKI, ENTPD7, CMTM3, HSPB8, APOBEC3B, FANCE, WNK1, OMA1, OSBPL6, KCTD15, KIF5B, EVI2A, AGPAT5, DNAJB14, LRRC58,
ACSL6, CEP290, TCIM, EXO5, CAMKMT, MRPL39, XKR6, EIF1AD, UBE2V1, OR11H6, STAMBPL1, GTF2B, MLANA, LIFR, CDX4, KRT26, BCO1, GSC, SVIP, SLC19A2, PRUNE2, LCK, HNRNPH2, BRIX1, FBXO2,
HPS3, LGALS8, DNAJC21, PRDX1, PACRG, PHOSPHO1, NUAK1, SIMC1, GINS4, MSANTD1, CCDC126, BAZ2A, SARM1, INTS2, UBE2F, TMEM150B, PAPPA, NSUN2, STOML2, EIF3B, MAP3K9, MAP1B, EIF2S3, ECSIT, ESPL1,
TMEM207, EDF1, NCOA7, FERMT3, C19orf53, URB1, CMAS, SLC7A14, RARRES1, SMS, TSLIG3C, DPAGT1, KRT25, PDHB, TIMM50, NTMT1, PAN3, NIT2, SAMD3, SPRTN, TM4SF4, SBNO2, SOWAHD, METTL14, CSNK2B,
TGM1, GJB5, DMRT3, DEPP1, CCT8L2, DUS1L, KRT13, KHK, PRCC, SEC14L4, ENKD1, UCKL1, RRP36, LMTK1, TSKS, TASP1, N4BP2, CAPN2, MCRS1, PRELID3B, EIF6, C1orf35, ASB13, NAA60, EPC2,
ZMAT5, TAF6L, FKBP3, ARB2A, RNASEH2A, UAP1, DHRS11, SCYL1, RGS7, GPHN, SLAIN1, CASKIN2, GTF3C5, MYH4, ENDOD1, FAM171A2, ADIPOR1, RASSF9, CCR3, SLC25A12, NFKBIZ, MMACHC, CCDC198, DCDC2, ANKH,
TLR7, CACYBP, ABCC10, ANO10, NOL3, EIF3A, BCAT1, TAPBP, IRGC, NUDT7, ITGB1BP2, DDIT4L, DLAT, ADCY7, SIRT2, ENTPD3, POLRMT, PFN2, UBQLN1, MRPS5, MRPL45, UGT1A3, PFKFB2, MYO18A, RHBDF2,
RXRB, WWP1, PROSER1, GET3, CSAD, PLAAT3, C1orf159, GBGT1, CEACAM1, SHISA4, USP25, SSRP1, HSPB6, RFK, POPDC3, SLC27A4, SACK1E, SLC60A2, OLFML2B, TOR1B, NGDN, KCTD10, TRAPPC2L, PMP22, APOA4,
G6PC2, TCERG1L, HFE, BSCL2, SMAD7, RETREG1, SMURF1, PI4K2A, FAM199X, MICALL1, WDR59, NEFL, IGDCC3, FBN2, SIGMAR1, PACS2, UFD1, MS4A6A, GBF1, ZNF511, EPS15L1, PICALM, TOP1MT, HOXD9, GOLT1A,
CDKN2D, RWDD2B, CALCB, MIA2, TRMT5, ZNF329, ZC2HC1C, NDUFC2, FAM162A, RTN4, ACTB, CCDC22, PRCP, CD55, AKNA, CRYGB, CST9L, C3orf62, GTF2F2, FCHSD2, VARS1, TPP2, VAV1, TRIP4, ZCWPW2,
VANGL2, CGRRF1, BLMH, MCM5, TMCC3, ANAPC1, TNFRSF21, NAA10, CST8, ANAPC13, SKP1, CYB5R1, TRAPPC3, VPS53, ASPHD2, PPIG, SLAMF7, IGF2BP3, CCRL2, HIBCH, COMMD5, GYS1, SRPRA, EMC9, ANKRD49,
SLC18A1, MAIP1, IKBKB, TMEM234, ADCY4, THG1L, DNAAF5, BAMBI, GUCA1B, VPS37C, AGPS, UBR7, BBLN, SMG9, CUEDC2, SLC22A24, SALL2, GABARAP, TREX1, BACE1, FGF1, YIPF6, UTP6, TSPAN32, MATN1,
AP4B1, ZNF2, CDV3, TBL1X, MAPKAPK5, TMEM170A, CISD2, CBX3, CD302, RABGEF1, PPA1, TRIM42, MED31, MFSD8, MAPK6, BRICD5, ABCA5, BCKDK, SPR, DFFA, DBP, CCDC6, CORO1C, FLJ22184, POC5,
SARNP, TNNI1, MED20, MMP11, FLYWCH2, MNS1, ANGEL1, ELOVL3, FLYWCH1, CCDC102A, FAM89B, ARHGAP24, PPP1R9B, TRIM2, GPR152, MANBAL, SPDYA, KLK8, RCBTB2, MRPS35, MMP9, MINDY2, ATP5PO, GPC2, APLNR,
LCOR, TRIM33, KCNJ10, SART3, FSTL1, TMEM140, SEC11C, PTDSS2, IRAK3, RBAK, C1RL, EXOSC3, CCL21, MAFG, ANKRD33, SAP30L, SIAE, AHCYL1, NSUN3, ATP1A2, FBXL18, SYNC, PNPT1, TMT1B, ZNF598,
FZD8, CMTM4, UBE4B, MTERF2, NOL12, UPK1A, SSR2, RBCK1, RNF157, UBE2C, NCAPD2, ZNF24, GPR34, BBS7, ISG15, HSCB, SNX8, RGS19, ERI2, NOP16, ZMYM1, SNIP1, STX8, PDCD10, DIABLO,
FSCN3, VPS16, NCSTN, MCEE, GLE1, HERC2, NAT9, GLUL, ALDH1A2, NOC2L, BID, XRCC1, GPR84, DCP2, APPBP2, CIZ1, SHH, ISL1, STK32A, ABCA6, KIF3B, PSMD10, CDK2AP1, TLX1, ITPR3,
TRAIP, DNAJA1, HAPSTR1, FN1, MRPL20, SLC33A1, TBC1D2, TMEM185A, ATP6V1G1, ISY1-RAB43, NUP42, GLRX, CNIH1, AMDHD2, ICAM4, CD151, ADAD2, GFAP, NDUFV3, EFCAB7, ARHGAP36, PTTG1IP, SCRN2, MEF2B, RECQL,
NEK7, RETSAT, MRFAP1, DNAJC15, TTLL12, PROC, TANGO2, CYTH1, SLC9A1, B3GALT4, ESRP2, C8orf33, GMDS, F13B, APLF, TMEM125, QDPR, RNASEH2C, TICRR, ARHGEF18, PIGZ, RAPGEF1, ATOX1, SPMIP9, SSBP2,
FAM149B1, ARMH4, ADPRH, NDUFB4, URGCP, RNMT, AGMAT, SLC28A2, RSRC1, PLET1, ATP1B3, AP1M1, ETV6, SYAP1, NCS1, TEPSIN, TAP1, TSPO2, EIF2AK3, OR7C2, DDIT4, MAGEB16, SLC7A5, HIF1AN, LCA5L,
MPPE1, RGS6, LRP3, CLMB, UBIAD1, PHF23, CDKAL1, IFNGR2, IKBKG, NDUFB3, CTIF, MAGEB1, CTNNAL1, FLT4, SLC18A3, SPAG1, RNF144B, ATP5IF1, EMG1, NDUFA12, CBY2, ADAM19, GDI2, MED23, PACSIN2,
TSFM, GPR39, GPR68, TMEM238, KCNQ4, PTPMT1, TMEM37, RAB7B, TUBG2, F10, WDR18, PIP4P1, TCF15, ODAD3, GPN2, GFI1B, JAK1, OAS1, C19orf25, SLC22A12, AP5Z1, BCL2L15, PEX14, SLCO4A1, PCYOX1,
SAMD11, SLC7A2, CCL28, MYL6B, HAUS8, TMEM14C, ATG9A, SAXO6, CLEC4A, PTCD3, HSPA14, COPA, ACOXL, MBP, NT5DC2, OAZ2, ALKBH4, S100B, RABL3, TREX2, CFAP298, COMMD9, EMC7, CCSER2, MELTF,
IL17RC, SERPINB1, TTYH2, IDNK, HSPB1, NUDT21, CPVL, NOP14, STYXL1, FARS2, KCNE4, HTR3B, PDGFB, VPS4A, CYB5D1, PKMYT1, MAPRE3, MRPS21, PPP1R3G, NCOA2, SLC38A2, OCM, FBXW10, HAUS3, TMEM245,
RASSF2, PFAS, MRPS18B, FBXL4, LRIG2, AOAH, CA2, VILL, TWSG1, AFAP1, TK1, ZC3HC1, LMOD2, SLAMF9, BCL2, EMILIN2, ACTC1, UPK3BL1, MFSD6, TARS2, RFC3, SIRT3, KGD4, SAR1B, DCAF10,
EIF3H, CFAP36, CARHSP1, FGD6, CPEB1, MAD2L1, SSTR3, SDF2, PPP2R2A, STRIP1, CD81, ACE2, GSR, PPHLN1, PYCR3, ITSN1, BUB1, ADAM2, ZC2HC1A, PLBD1, UNC119, ADH7, RYK, MTHFD2, ANAPC4,
LITAF, RNF103, FKBP11, IL33R, CAB39, TRADD, NOP10, TRPM2, TPGS1, EHBP1, NRG4, SSTR5, UGGT1, COL14A1, SNX20, MRPS22, CAVIN2, ADGRG2, AREG, RASGRP4, FGR, RNF115, ESYT1, RFC1, CYP51A1,
CREB3L3, RSAD1, REEP6, FETUB, FBXO31, GPR137, DOK3, OR11A1, ITGA1, NUDT4, SEZ6L2, HNMT, MDFIC, SERPINA6, MYPN, TRDN, ACTA2, MAPKAP1, RSU1, GPX4, OMG, TMEM219, DMAP1, B3GNT8, PRSS12,
APOC2, KLHL24, CCR5, RELB, RHOG, EHD4, ZFP42, MAGI3, SMIM14, SLC19A1, ARHGAP23, TOMM20, ARMC8, PLCD4, MOGS, GRIN3B, FOSL1, FRYL, THOP1, CCL19, TRABD, FLT3, CADPS, HAL, SYT3,
TMEM184B, ARHGAP22, NHP2, DNAI7, XKR9, TUBB4A, TFB1M, CHCHD2, ASPNAT, DET1, LIAS, PGF, HSD17B13, NEK5, DDHD1, RNF130, TPRG1L, CAPN1, MAP7D2, BTRC, ACSS2, ACTR10, TRIAP1, HTRA4, PDE6D,
DNAJA4, LAMC3, EZH1, TMEM86B, VWA5A, NUDT9, KCNJ14, CD72, KLHL40, PIP5K1B, MYLIP, EHD1, MYDGF, SOX10, ABHD16A, LCP1, RNF13, SLC35C1, KNSTRN, PWWP2B, P2RY2, ETAA1, LSG1, FHIP2A, JUN,
ZNG1A, TMCO4, RHOBTB1, SLA2, C5AR1, LSM2, SETD7, BPGM, PGAP4, TEX26, NMUR1, RIOK2, UNG, MOG, LMBR1L, SLC12A8, RPL12, TPPP3, ZNF764, DGKK, MRPS15, ASPDH, MMP1, NABP1, SLC6A4,
NRBP1, GNG3, P2RX6, ATP1A4, SIAH3, COL9A1, FAM168B, HDDC2, GCGR, TRAF1, TBCB, HTRA1, SRBD1, PLD2, DLX1, CDC42EP1, SLC35H1, ALDH1L2, TMEM101, TMPRSS6, KASH5, HABP2, RTN2, KATNIP, AGBL4,
PARD6G, C3orf38, TMA16, MOSPD1, GFRA1, A4GALT, SLC4A2, MRPS2, GANC, FCGR2A, NUP43, C2CD2, SDC4, SLC68A1, KMT2B, CBX4, C5orf47, RNF8, CLIP4, EAF2, MARF1, STAT1, TRIB3, FLNC, RNF111,
ATG7, TOM1L2, RPP14, FANCC, RBP3, CORO1A, COASY, KIFC1, A3GALT2, CRIPTO, PCBP3, CYP1A2, CXCL16, RHEBL1, ASCL2, PLA2G12A, M6PR, LPIN1, SYPL1, ETFRF1, ABHD11, ZDHHC13, ECI2, LRRC75B, TMEM102,
TEX261, TSSK1B, USP51, STIM1, CHAT, DIAPH3, TMLHE, TSGA10IP, KTI12, SCN9A, ANO9, GGA2, APOBEC4, CYP4F2, AVPI1, DPF2, NTF4, DDRGK1, FBXO42, ISLR2, CMC2, C6orf163, IGSF3, SLC25A30, MARCHF2,
FBXO32, INTS1, MLEC, GNAT1, PTTG1, NDUFB9, NOP9, LIN28A, CD4, FBLN7, TMEM218, RAB3IL1, FBF1, PLA2G4A, CYP27B1, CHCHD10, OARD1, PARVA, RPUSD1, LAYN, STK10, HARS1, FGFBP3, BZW2, PRSS23,
CPSF3, CCDC32, FBRS, BEST2, ADAMTS4, STIP1, TSEN15, TPP1, TM6SF1, SLC51A, SASS6, HOXB9, ARL6IP1, ERBB2, PRSS37, RIN2, LPAR4, CYP1B1, NDRG1, PAM16, ANKIB1, ACTG2, CD274, VTA1, IFT88,
CDHR5, CYP2E1, TNK1, GFM2, SEMA6B, PRRT3, KCNQ2, FABP3, C9orf72, LUC7L, ASXL2, EVA1A, SMC5, GSDME, CFL2, CEP41, NOXA1, TFE3, PAFAH2, SAMD4A, PLA2G2C, CISD3, ZYX, SORT1, C6orf47,
NFKBIE, MECOM, TSC22D4, ARMH3, HINFP, LCMT1, ASTE1, FABP5, ADAMTSL3, ERICH1, REX1BD, GPRC5B, STK11IP, PCDHB2, GIMAP6, PDC, PRPF8, SEC31A, MEFV, HCCS, PCYT1B, BEND5, PPFIBP1, MFSD6L, ARMCX1,
LHX4, APOE, TMEM205, PSAT1, FASTKD1, WBP4, PSTPIP1, SEC24C, PHTF2, TMEM165, LAIR1, SPATA13, GPSM1, GGH, BRS3, PRKCI, C2CD3, POLM, ZZZ3, ANKRD16, BTBD1, CMTM5, LAMA3, TGFBRAP1, DRC4,
HLA-A, ARL5A, FA2H, WNT5B, NDOR1, GSN, CAPZB, ZC3HAV1L, KPNA1, GSS, ELP5, FCER1A, FGF18, PIK3R3, IL6ST, LAPTM5, EIF3I, IWS1, STMN4, ABCA7, KMO, SLC26A6, ARID1A, TXNL4A, AKAP6,
MAPRE1, CCR7, FZD9, TAS1R3, GPR37L1, PELI2, BCL9L, DAP3, PNPLA7, TRIM16, ITGB3BP, TMUB1, SERPINF2, MLXIPL, WDR46, HDAC9, BCAT2, GEN1, TMED1, ARHGEF6, ARL16, SPTA1, DRC3, MAP2K6, CCL22,
DOCK9, SLC44A3, MZT2A, KLF7, CPLX4, RNF208, RNF181, ACLY, TTK, NAP1L4, CDCP2, PPARG, ATP5MF, SERPINA3, NOL8, BAIAP2L1, MIDEAS, SLC7A6OS, PCED1B, NUDT12, FNDC11, APBB1, FES, SYK, MYB,
SLC25A26, EPN2, DHCR7, KIAA0513, THRSP, COL4A2, TRIM71, PHAX, CITED2, CCS, BCS1L, PTPN22, LIG1, IL18RAP, ANLN, ULK1, ADRB2, ENPP2, EPRS1, PTRH2, IPO13, MVK, PRAP1, FAIM, TSC22D2,
FAF1, CDC42BPG, ZBTB22, NARF, HAPLN4, SLC16A4, AHNAK2, TNNT2, WDR31, GJD2, MRGPRX1, ABHD3, CCDC137, RALGAPA2, CYREN, CHPT1, RET, COQ7, SURF2, ATP6AP1, USP14, TTI2, MCRIP2, RBM46, MEI1,
MOAP1, CIAPIN1, DGAT1, C19orf47, KLHL15, METRNL, NELFB, RPL7A, CMTM7, BTN1A1, CRTAP, TMPRSS5, NOTCH3, PRKAB1, DCBLD1, SFRP2, TRAM2, NUP210L, CFAP263, DCLK1, STK24, PPT2, MPC2, B3GNT7, LRSAM1,
PRXL2B, TMC2, YIPF1, ATP5MG, PFDN2, THNSL1, COPS7B, GCNT1, SPTLC1, NXT1, MME, DSCC1, DDX42, AAMDC, MAGEA11, ZNF770, ANXA5, SLC33A2, SPICE1, S100A16, BCL6, BUD23, AGR2, AGFG2, MUC5B,
RAB38, WNT10B, FGD2, GML, C11orf52, TMEM181, NAPRT, TNNI3, BPIFC, IGFBP2, DCPH1, CAV1, CCNH, MBD1, IAPP, ZFYVE19, ACCS, NMB, LYSMD2, PTGDR2, CASP14, INMT, HTT, MS4A2, COPS3,
TRAPPC2, RRN3, TPRG1, RWDD1, ZNF691, TATDN1, CRYGN, CPAP, TAF13, LRRC26, RNASE6, JADE1, FAHD1, DAZAP2, EDARADD, MRM1, CR1L, TNS2, LYSMD1, ZFYVE1, TMEM9B, BCL6B, WRN, HYAL3, SYNCRIP,
SMPX, EMID1, MEP1A, HSD17B2, ADAMTSL5, C5, PCGF6, MUCL3, CPED1, ACTR5, AMPD3, ERF, SEPTIN4, CHRM2, ENTPD6, MRPS12, IL17RB, TAL2, ACBD6, METAP1D, RPS13, COPE, PARVG, RNF151, MAK16,
IDH3G, EPB41L5, PCOLCE2, MGARP, BLZF1, DDA1, IL23A, DHRS7, ELL, CDC34, TNFRSF13B, FZR1, ENPP6, ETHE1, NUF2, FBXO40, GOLGA4, MYO1C, LMNTD2, CFAP107, CALML5, SUCNR1, DDX56, ZNF358, NOM1,
PLEKHA1, SERINC3, ELOVL5, AIF1L, LDLRAP1, H2AZ1, GPR108, GPN3, BAX, LRRC14, CIB2, LMAN2, UTS2B, CD226, GLTP

Low expression (231):
SPEF1 TSSC4 PPP1R11 FXYD5 TCFL5 TNFAIP3 WFDC1 BTG1 ZER1 ESR2 DXO RBM15 SLC25A44 GDF1 LINGO2 STYXL2 PCDHGA7 GNAI2 KPRP MPPED2 ANKS3 SRSF2 ZSCAN26 CTSG SPG21
ITCH CXADR SERPINA7 LURAP1 RGS8 PEX2 KHSRP FAM229B OTOA PPIC CLK4 COL25A1 DRAP1 SNX4 MMP16 MTCH1 TDP1 UBA2 NR2C2 KLF6 TOLLIP SRP68 EFNB1 ALPK3 OTOF
MYO1B TOB1 SLC2A13 STK38 TRPC3 CEBPE CRX ADARB2 CBY1 RAB33A H2BW2 SLC1A6 NHERF4 AHR SLC25A38 TNC NRARP CDC42EP4 GAS2L1 C8orf76 CCDC90B ARL6IP5 HELZ SSNA1 MDM4
GGNBP2 SNAP29 CHAC1 TAF6 SYNGR3 SSR4 NOS3 PPRC1 FUCA1 GALNT16 SENP2 CBLL1 TMEM212 CASD1 TET2 MEA1 LTBR ARFGAP2 SGSM2 ARL11 ZNF865 TYROBP EIF5A ERGIC1 BUB3
LCA5 CDC16 ALOX12 AUTS2 ERO1B VHL ETV5 BSX CSNK2A2 PNISR CCND1 ZNF799 RXRG SPRED2 UBE2D1 NLGN2 CAPSL KLHL41 FER STX5 RD3 TMA7 RMDN3 PEX26 GRIA1
HYOU1 GLDC LAMP3 FEM1B SLCO2A1 PPP2R2C RB1 FAM124A ARHGEF7 DCTN4 TMEM201 TSPOAP1 FBXL5 NCOA3 SH3RF1 SPATA32 MTFP1 PSME3IP1 SAFB TBC1D1 COG3 TNRC6C DAXX NPAS2 PTH
BEX4 SAP130 ZFP36L1 FAM117B SRCAP BBX RHBDL1 CDH11 GSX1 EMX2 TMUB2 TMEM64 NHLRC2 MTRF1L PIM1 NEDD8 NR3C2 B3GALT2 PPP1R15B RGS12 NKPD1 CLP1 SCRN1 CAMK2B CSTA
MC3R ZMYM4 CNOT3 ZMYND8 NPRL3 DMAC1 KCNG3 CASP2 ACOX1 SUPT5H SERGEF CAMSAP2 ZNF428 ANKRD60 SAMD12 GARIN1B OPN4 AXIN2 PTPN5 MPP3 RCVRN PCMTD2 AMN1 SBF2 LRRC8D
FBXW4 CPSF7 CASZ1 MMP24 RBFOX2 GRIK1 FOXRED2 MALT1 CD36 IRX1 MBD4 DUS4L RNF215 DCDC1 KRABD3 TMED9 TM2D2 CPSF6 CXCL6 SLC9A2 ZW10 SRSF9 USP29 ALOXE3 MYOD1
BIRC6 C11orf91 NACC1 SDK2 ARHGEF17 SOX4
